Organism: Homo sapiens
Source: Alliance of Genome Resources disease annotations
Evidence codes: IAGP association of genotype and phenotype

Associated genes (1):
- TACO1 (translational activator of cytochrome c oxidase I): implicated, IAGP

Disease: mitochondrial complex IV deficiency nuclear type 8
A COX deficiency, benign infantile mitochondrial myopathy characterized by normal early development followed by the onset of slowly progressive decline in neurologic function in the first decade of life resulting in gait difficulties, spasticity, dysarthria, hypotonia, and variable intellectual disability that has material basis in homozygous mutation in the TACO1 gene on chromosome 17q23.3.
Identifier: DOID:0070495
Synonyms: MC4DN8; TACO1-related condition
Parent terms: is a autosomal recessive disease; is a COX deficiency, benign infantile mitochondrial myopathy
